Organism: Homo sapiens
Source: Rat Genome Database disease ontology annotations
Evidence codes: EXP inferred from experiment; IAGP association of genotype and phenotype

Genes annotated directly (2):
- LRPPRC (leucine rich pentatricopeptide repeat containing): EXP from CTD PMID:12529507; IAGP from ClinVar; IAGP from OMIM; 9 more
- SURF1 (SURF1 cytochrome c oxidase assembly factor): EXP from CTD PMID:16326995

Disease: French Canadian Leigh disease
A cytochrome-c oxidase deficiency disease characterized by metabolic and/or neurological crises, chronic hyperlactataemia, hypotonia, ataxia, mild facial dysmorphism, delayed development and development of lesions in the brainstem and basal ganglia that has material basis in homozygous or compound heterozygous mutations in LRPPRC on 2p21.
Identifier: DOID:0111180
Synonyms: CONGENITAL LACTIC ACIDOSIS, SAGUENAY-LAC-SAINT-JEAN TYPE; Cox deficiency, French Canadian type; COX deficiency, Saguenay Lac Saint Jean type; cytochrome c oxidase deficiency, French Canadian type; Leigh syndrome, French Canadian type; Leigh syndrome, Saguenay Lac Saint Jean type
Parent terms: is a Leigh disease
